OMIM Gene-Disease Associations
Organism: Homo sapiens
Source: Harmonizome
Disease- or phenotype-causing gene mutations for heritable human diseases or phenotypes curated from biomedical publications

retinitis pigmentosa 70: PRPF4
ichthyosis with confetti: KRT10
hyperphenylalaninemia, bh4-deficient, b: GCH1
?retinitis pigmentosa 51: TTC8
leigh syndrome: BCS1L, NDUFA10, NDUFAF2, NDUFS4, NDUFS7, SDHA
  A mitochondrial metabolism disease characterized by progressive loss of mental and movement abilities. Symptoms usually begin between ages of three months and two years and include loss of appetite, vomiting, irritability and seizure activity. (Human Disease Ontology, DOID_3652)
wilson disease: ATP7B
  OMIM mapping confirmed by DO. [SN]. (Human Disease Ontology, DOID_893)
[visuospatial/perceptual abilities]: VSPA
metaphyseal anadysplasia 2: MMP9
joubert syndrome 6: TMEM67
retinoblastoma, trilateral: RB1
prader-willi syndrome: NDN, SNRPN
  OMIM mapping confirmed by DO. [SN]. (Human Disease Ontology, DOID_11983)
cystic fibrosis: CFTR
  An autosomal recessive disease that is characterized by the buildup of thick, sticky mucus that can damage many organs. (Human Disease Ontology, DOID_1485)
otosclerosis 10: OTSC10
?prinzmetal angina: KCNJ8
joubert syndrome 16: TMEM138
[cinnamon odor, pleasantness of]: CINN
renpenning syndrome: PQBP1
  An intellectual disability that is characterized by small head size (microcephaly), long narrow face, short stature, small testes, and intellectual deficit which follows X-linked inheritance and presents most often in males. (Human Disease Ontology, DOID_0060179)
exudative vitreoretinopathy 5: TSPAN12
exudative vitreoretinopathy 1: FZD4
dystonia 9: SLC2A1
adenomatous polyposis coli: APC
leber congenital amaurosis 4: AIPL1
retinoschisis: RS1
myofibromatosis, infantile, 1: PDGFRB
glutaric acidemia iib: ETFB
vesicoureteral reflux 6: VUR6
3-hydroxyisobutryl-coa hydrolase deficiency: HIBCH
cpt ii deficiency, lethal neonatal: CPT2
preeclampsia/eclampsia 4: STOX1
agammaglobulinemia 6: CD79B
